Gene list: nuclear replication fork (GO:0043596)
Species: Saccharomyces cerevisiae
Database: YeastEnrichr library GO Cellular Component 2018
Set type: genes annotated to a Gene Ontology cellular component

Genes (13):
- CDC45 (DNA replication initiation factor CDC45)
- CTF18 (Ctf18p)
- CTF4 (chromatin-binding protein CTF4)
- DIA2 (DNA-binding SCF ubiquitin ligase subunit DIA2)
- ECO1 (Eco1p)
- MCM4 (MCM DNA helicase complex subunit MCM4)
- MRC1 (chromatin-modulating protein MRC1)
- PIF1 (DNA helicase PIF1)
- PRI1 (DNA primase subunit PRI1)
- PSF2 (DNA replication protein PSF2)
- RMI1 (Rmi1p)
- RRM3 (DNA helicase)
- TOF1 (Tof1p)
